# fluorescein

Organism: Homo sapiens
Source: DSigDB
Evidence: approved drug, PubChem bioassay activity

Targets (7):
- BLM (BLM RecQ like helicase): Potency 35.4813 uM
- DRD3 (dopamine receptor D3)
- ESR1 (estrogen receptor 1): Potency 23.7101 uM
- GNAI1 (G protein subunit alpha i1)
- POLK (DNA polymerase kappa): Potency 29.9349 uM; Potency 31.6228 uM
- PPARG (peroxisome proliferator activated receptor gamma)
- RGS12 (regulator of G protein signaling 12)
